Organism: Mus musculus
Source: miEAA, miRBase Seed family mature

microRNAs (2):
mmu-miR-27a-3p mmu-miR-27b-3p

microRNA set: UCACAGU
